Organism: Homo sapiens
Source: Probes & Drugs

Targets (4):
- BRAF (B-Raf proto-oncogene, serine/threonine kinase): inhibitor; biochemical pActivity 8.46; cellular pActivity 8.46
- DDR1 (discoidin domain receptor tyrosine kinase 1): biochemical pActivity 6.97
- ARAF (A-Raf proto-oncogene, serine/threonine kinase): inhibitor; biochemical pActivity 8.62
- RAF1 (Raf-1 proto-oncogene, serine/threonine kinase): inhibitor; biochemical pActivity 8.43

Compound: exarafenib
